Progenitor cell, Lymph node
Homo sapiens, CellMarker 2.0

Cell Ontology: CL:0011026
Papers: The Transition from Quiescent to Activated States in Human Hematopoietic Stem Cells Is Governed by Dynamic 3D Genome Reorganization. Cell stem cell 2020 (PMID 33242413)
Tissue: Lymph node
Condition: normal

Marker genes (3):
- CD38 (CD38 molecule): experiment (PMID 33242413)
- CD34 (CD34 molecule): experiment (PMID 33242413)
- CD45RA: experiment (PMID 33242413)
